Organism: Saccharomyces cerevisiae S288C
Source: Gene Ontology annotations
Aspect: biological process
Evidence codes: IBA biological aspect of ancestor; IEA electronic annotation; IMP mutant phenotype

Genes annotated directly (2):
- KRE33 (ribosome biosynthesis protein KRE33): involved in, IEA; IBA
- SNI445 (ribosome assembly factor SNI445): involved in, IMP (part of cytosolic ribosome assembly) PMID:41603732

GO term: rRNA acetylation involved in maturation of SSU-rRNA
Any rRNA acetylation that is involved in maturation of SSU-rRNA.
Identifier: GO:1904812
Synonyms: rRNA acetylation involved in SSU-rRNA maturation
Parent terms: is a rRNA acetylation; part of maturation of SSU-rRNA
